Organism: Homo sapiens
Source: Enrichr library Enrichr Libraries Most Popular Genes
Set type: genes that appear most often in gene set libraries or data types
Resource: http://amp.pharm.mssm.edu/Enrichr

Genes (103):
- RPL7 (ribosomal protein L7)
- GZF1 (GDNF inducible zinc finger protein 1)
- RPL22 (ribosomal protein L22)
- NSA2 (NSA2 ribosome biogenesis factor)
- RPS20 (ribosomal protein S20)
- DDX56 (DEAD-box helicase 56)
- DDX31 (DEAD-box helicase 31)
- NOP16 (NOP16 nucleolar protein)
- TENT4B (terminal nucleotidyltransferase 4B)
- RPF2 (ribosome production factor 2 homolog)
- ZC3HAV1 (zinc finger CCCH-type containing, antiviral 1)
- RIOX2 (ribosomal oxygenase 2)
- RPL26L1 (ribosomal protein L26 like 1)
- DDX24 (DEAD-box helicase 24)
- RPL6 (ribosomal protein L6)
- RPL26 (ribosomal protein L26)
- NOP56 (NOP56 ribonucleoprotein)
- RPL14 (ribosomal protein L14)
- DDX27 (DEAD-box helicase 27)
- SURF6 (surfeit 6)
- RPS27A (ribosomal protein S27a)
- RPL34 (ribosomal protein L34)
- RPS5 (ribosomal protein S5)
- RBM28 (RNA binding motif protein 28)
- RPL12 (ribosomal protein L12)
- RPL10A (ribosomal protein L10a)
- FYTTD1 (forty-two-three domain containing 1)
- RPLP0 (ribosomal protein lateral stalk subunit P0)
- RPL7L1 (ribosomal protein L7 like 1)
- MRPL58 (mitochondrial ribosomal protein L58)
- STAU2 (staufen double-stranded RNA binding protein 2)
- MRTO4 (MRT4 homolog, ribosome maturation factor)
- RPL23A (ribosomal protein L23a)
- RPL17 (ribosomal protein L17)
- PRPF8 (pre-mRNA processing factor 8)
- RPL39 (ribosomal protein L39)
- LARP7 (La ribonucleoprotein 7, transcriptional regulator)
- MOV10 (Mov10 RNA helicase)
- CCDC137 (coiled-coil domain containing 137)
- RPS8 (ribosomal protein S8)
- RPL13 (ribosomal protein L13)
- GNL3 (G protein nucleolar 3)
- MRPL4 (mitochondrial ribosomal protein L4)
- NIP7 (nucleolar pre-rRNA processing protein NIP7)
- DDX21 (DExD-box helicase 21)
- RPL35 (ribosomal protein L35)
- HSP90AB1 (heat shock protein 90 alpha family class B member 1)
- MRPL47 (mitochondrial ribosomal protein L47)
- RPS15A (ribosomal protein S15a)
- DKC1 (dyskerin pseudouridine synthase 1)
- PES1 (pescadillo ribosomal biogenesis factor 1)
- SND1 (staphylococcal nuclease and tudor domain containing 1)
- YBX1 (Y-box binding protein 1)
- FTSJ3 (FtsJ RNA 2'-O-methyltransferase 3)
- MRPL34 (mitochondrial ribosomal protein L34)
- RPL3 (ribosomal protein L3)
- RPS15 (ribosomal protein S15)
- RPS4X (ribosomal protein S4 X-linked)
- HNRNPU (heterogeneous nuclear ribonucleoprotein U)
- DDX47 (DEAD-box helicase 47)
- DHX30 (DExH-box helicase 30)
- RPS25 (ribosomal protein S25)
- LARP1 (La ribonucleoprotein 1, translational regulator)
- EBNA1BP2 (EBNA1 binding protein 2)
- NOP53 (NOP53 ribosome biogenesis factor)
- RPS13 (ribosomal protein S13)
- RPS3A (ribosomal protein S3A)
- RPS27 (ribosomal protein S27)
- GTPBP4 (GTP binding protein 4)
- MPHOSPH10 (M-phase phosphoprotein 10)
- RPL30 (ribosomal protein L30)
- RPL15 (ribosomal protein L15)
- RPS23 (ribosomal protein S23)
- IMP3 (IMP U3 small nucleolar ribonucleoprotein 3)
- GLYR1 (glyoxylate reductase 1 homolog)
- TUFM (Tu translation elongation factor, mitochondrial)
- MRPL19 (mitochondrial ribosomal protein L19)
- BRIX1 (biogenesis of ribosomes BRX1)
- RPL11 (ribosomal protein L11)
- RPLP2 (ribosomal protein lateral stalk subunit P2)
- MRPL38 (mitochondrial ribosomal protein L38)
- MYBBP1A (MYB binding protein 1a)
- RPL21 (ribosomal protein L21)
- RPS3 (ribosomal protein S3)
- MRPL28 (mitochondrial ribosomal protein L28)
- MRPL21 (mitochondrial ribosomal protein L21)
- RPS24 (ribosomal protein S24)
- ZNF771 (zinc finger protein 771)
- LYAR (Ly1 antibody reactive)
- RRP8 (ribosomal RNA processing 8)
- REXO4 (RNA exonuclease 4)
- RPL27A (ribosomal protein L27a)
- RPL27 (ribosomal protein L27)
- RPS14 (ribosomal protein S14)
- RPL10 (ribosomal protein L10)
- RRS1 (regulator of ribosome synthesis 1)
- RPS9 (ribosomal protein S9)
- FAU (FAU ubiquitin like and ribosomal protein S30 fusion)
- TSR1 (TSR1 ribosome maturation factor)
- RPS7 (ribosomal protein S7)
- G3BP1 (G3BP stress granule assembly factor 1)
- MRPS22 (mitochondrial ribosomal protein S22)
- LLPH (LLP homolog, long-term synaptic facilitation factor)

Set: huMAP
